Organism: Homo sapiens
Source: Harmonizome dataset COSMIC Cell Line Gene CNV Profiles
Set type: cell line
Association: gene-cell line associations by copy number variation of gene across cell lines
Measurement: copy number variation by microarray

High copy number (134):
PXT1, PNPLA1, MRS2, NRSN1, KCTD20, ZSCAN16, H2AC17, BNIP5, MIR3925, RAB44, ZSCAN12P1, ZNF165, ZKSCAN8, MAPK14, MAPK13, SRSF3, H3C12, OR2B6, STK38, CDKN1A, DCDC2, KAAG1, H2BC17, GPLD1, BRPF3,
ETV7, ZKSCAN8P1, PPARD, PI16, H2AC1, H2BC1, KIAA0319, CCDC167, TBC1D22B, GMNN, PPIL1, ZFAND3, BMP5, RNF8, DEF6, H2AC2P, RPL10A, KHDRBS2, TMEM217, SLC26A8, SCGN, CARMIL1, SRPK1, TDP2, ACOT13,
FANCE, MTCH1, SLC17A3, SLC17A2, SLC17A1, SLC17A4, ZNF76, TEAD3, MDGA1, CLPSL2, CLPSL1, FGD2, C6orf62, CLPS, CMAHP, ALDH5A1, MIR4462, LHFPL5, RNF144B, LGSN, GMPR, ATXN1, SUPT3H, GFOD1, NHLRC1,
RIPOR2, PIM1, MIR548A1, MIR586, C6orf89, SCUBE3, KDM1B, BTBD9, TPMT, DEK, STMND1, NUP153, MBOAT1, RANBP9, FAM8A1, CD83, RBM24, RNF182, NOL7, KIF13A, CAP2, MCUR1, SIRT5, GLP1R, TBC1D7,
DNAH8, ID4, LOC100130357, GLO1, KCNK5, HDGFL1, PRL, SAYSD1, KCNK17, KCNK16, LOC100131047, SOX4, DAAM2, MOCS1, E2F3, PTP4A1, KIF6, PDGFC, CPNE5, OR2B2, TULP1, ARMC12, MIR5690, LOC285847, GLRB,
FKBP5, RUNX2, JARID2, DTNBP1, PHACTR1, PHF3, CDKAL1, EYS, TRPS1

Low copy number (1):
RHD

Gene list: NCI-H522
